Set: microtubule-based transport
Species: Homo sapiens
Database: Harmonizome dataset GO Biological Process Annotations 2025
Description: Microtubule-based movement that results in the net, directed movement of organelles or other particles from one location in the cell to another. (Gene Ontology, GO_0010970)
Link: http://amigo.geneontology.org/amigo/term/GO:0099111
Set type: biological process
Association: gene-biological process associations from curated gene annotations
Measurement: association by literature curation

Genes (17):
- ADCY10 (adenylate cyclase 10)
- CABYR (calcium binding tyrosine phosphorylation regulated)
- CCDC40 (coiled-coil domain 40 molecular ruler complex subunit)
- DNAAF11 (dynein axonemal assembly factor 11)
- DNAAF19 (dynein axonemal assembly factor 19)
- DNAAF2 (dynein axonemal assembly factor 2)
- DNAAF4 (dynein axonemal assembly factor 4)
- DYNC1I1 (dynein cytoplasmic 1 intermediate chain 1)
- DYNC1I2 (dynein cytoplasmic 1 intermediate chain 2)
- GJA1 (gap junction protein alpha 1)
- KIFBP (kinesin family binding protein)
- ROPN1L (rhophilin associated tail protein 1 like)
- SLC6A4 (solute carrier family 6 member 4)
- SPA17 (sperm autoantigenic protein 17)
- SPAG17 (sperm associated antigen 17)
- SPAG6 (sperm associated antigen 6)
- SPEF2 (sperm flagellar and cilia associated 2)
